GO term: rRNA (pseudouridine) methyltransferase activity
Species: Mus musculus
Database: Gene Ontology annotations
Description: Catalysis of the transfer of a methyl group from S-adenosyl-L-methionine to a pseudouridine residue in an rRNA molecule.
Identifier: GO:0070037
Parent terms: is a rRNA methyltransferase activity
Aspect: molecular function
Evidence codes: IBA biological aspect of ancestor; IEA electronic annotation; ISO sequence orthology; ISS sequence or structural similarity

Genes annotated directly (1):
- Emg1 (EMG1 N1-specific pseudouridine methyltransferase): enables, IEA; ISS; IBA; ISO
